Organism: Homo sapiens
Source: Harmonizome dataset Reactome Pathways 2024
Set type: pathway
Association: protein-pathway associations from curated pathways
Measurement: association by literature curation

Genes (48):
- CUL4A (cullin 4A)
- CUL4B (cullin 4B)
- DDB1 (damage specific DNA binding protein 1)
- DTL (denticleless E3 ubiquitin protein ligase adapter)
- ISG15 (ISG15 ubiquitin like modifier)
- MAD2L2 (mitotic arrest deficient 2 like 2)
- NPLOC4 (NPL4 homolog, ubiquitin recognition factor)
- PCLAF (PCNA clamp associated factor)
- PCNA (proliferating cell nuclear antigen)
- POLD1 (DNA polymerase delta 1, catalytic subunit)
- POLD2 (DNA polymerase delta 2, accessory subunit)
- POLD3 (DNA polymerase delta 3, accessory subunit)
- POLD4 (DNA polymerase delta 4, accessory subunit)
- POLE (DNA polymerase epsilon, catalytic subunit)
- POLE2 (DNA polymerase epsilon 2, accessory subunit)
- POLE3 (DNA polymerase epsilon 3, accessory subunit)
- POLE4 (DNA polymerase epsilon 4, accessory subunit)
- POLH (DNA polymerase eta)
- POLI (DNA polymerase iota)
- POLK (DNA polymerase kappa)
- RAD18 (RAD18 E3 ubiquitin protein ligase)
- RBX1 (ring-box 1)
- RCHY1 (ring finger and CHY zinc finger domain containing 1)
- REV1 (REV1 DNA directed polymerase)
- REV3L (REV3 like, DNA directed polymerase zeta catalytic subunit)
- RFC1 (replication factor C subunit 1)
- RFC2 (replication factor C subunit 2)
- RFC3 (replication factor C subunit 3)
- RFC4 (replication factor C subunit 4)
- RFC5 (replication factor C subunit 5)
- RPA1 (replication protein A1)
- RPA2 (replication protein A2)
- RPA3 (replication protein A3)
- RPS27A (ribosomal protein S27a)
- SPRTN (SprT-like N-terminal domain)
- TRIM25 (tripartite motif containing 25)
- UBA52 (ubiquitin A-52 residue ribosomal protein fusion product 1)
- UBA7 (ubiquitin like modifier activating enzyme 7)
- UBB (ubiquitin B)
- UBC (ubiquitin C)
- UBE2B (ubiquitin conjugating enzyme E2 B)
- UBE2L6 (ubiquitin conjugating enzyme E2 L6)
- UFD1 (ubiquitin recognition factor in ER associated degradation 1)
- USP1 (ubiquitin specific peptidase 1)
- USP10 (ubiquitin specific peptidase 10)
- USP43 (ubiquitin specific peptidase 43)
- VCP (valosin containing protein)
- WDR48 (WD repeat domain 48)

Gene list: DNA Damage Bypass
Link: https://reactome.org/PathwayBrowser/#/R-HSA-73893
